Structure: URX
Species: Caenorhabditis elegans
Database: WormBase anatomy annotations
Description: Neuron class of two neurons with cell bodies that are situated sub-dorsally in the pseudocoelomic cavity just posterior to the ring neuropile.
Identifier: WBbt:0006846
Parent terms: is a interneuron; is a nerve ring neuron; is a oxygen sensory neuron
Child terms with annotated genes: URXR (359); URXL (471)
Further genes annotated only to more specific terms: 403

Genes expressed here: enriched, WBPaper00061651 (102):
- gcy-33 (Soluble guanylate cyclase gcy-33;guanylate cyclase)
- rps-26 (Small ribosomal subunit protein eS26)
- che-13 (Intraflagellar transport protein che-13)
- dpsm-1 (MATH domain-containing protein)
- cla-1 (Protein clarinet)
- chhy-1 (Chondroitin hydrolase)
- linc-7 (ncRNA)
- nssp-28 (UPF0506 domain-containing protein)
- ampd-1 (AMP deaminase)
- guk-1 (guanylate kinase)
- C05G5.3 (Matrix-remodeling-associated protein 7 helical domain-containing protein)
- ZK1320.13 (Purkinje cell protein 4-like protein 1)
- lmd-3 (LysM domain-containing protein;Oxidation resistance protein 1)
- C06E4.2 (uncharacterized protein)
- ncx-5 (Sodium/calcium exchanger membrane region domain-containing protein)
- snt-6 (C2 domain-containing protein)
- F39H12.3 (RIIa domain-containing protein)
- exp-2 (BTB domain-containing protein)
- ZK616.1 (RRM domain-containing protein)
- C05G5.5 (Metalloprotease TIKI homolog)
- Y41C4A.17 (ncRNA)
- egl-1 (Programmed cell death activator egl-1)
- egl-3 (Neuroendocrine convertase 2)
- T14B4.8 (ANAPC4_WD40 domain-containing protein;DPPIV_N domain-containing protein)
- npr-26 (G-protein coupled receptors family 1 profile domain-containing protein)
- pde-1 (Phosphodiesterase;putative 3',5'-cyclic phosphodiesterase pde-1)
- C08G9.1 (Activin_recp domain-containing protein)
- cdkl-1 (Cyclin-dependent kinase-like 1;cyclin-dependent kinase)
- rpl-35A (Large ribosomal subunit protein eL33)
- rps-14 (Small ribosomal subunit protein uS11)
- dpf-2 (Dipeptidyl peptidase family member 2)
- Y102A11A.9 (HALZ domain-containing protein;Lebercilin domain-containing protein)
- aexr-2 (G-protein coupled receptors family 1 profile domain-containing protein)
- Y17D7B.10 (uncharacterized protein)
- B0205.13 (NADH dehydrogenase)
- nex-4 (Annexin)
- nssp-13 (Neuropeptide-Like Protein)
- nlp-66 (Neuropeptide-Like Protein)
- ZK353.10 (Cell division protein FtsL)
- nlp-57 (Neuropeptide-Like Protein)
- rpl-22 (Large ribosomal subunit protein eL22)
- pdl-1 (Phosphodiesterase delta-like protein)
- ZK470.14 (G_PROTEIN_RECEP_F1_2 domain-containing protein)
- flp-15 (FMRF-Like Peptide)
- pgal-1 (putative peptidyl-alpha-hydroxyglycine alpha-amidating lyase pgal-1)
- nssp-32 (Neuropeptide-Like Protein)
- ten-1 (EGF-like domain-containing protein;Teneurin-1;Tox-GHH domain-containing protein)
- B0205.14 (CX domain-containing protein)
- arcp-1 (ANK_REP_REGION domain-containing protein)
- sbt-1 (Neuroendocrine protein 7B2)
- rpl-7 (Large ribosomal subunit protein uL30)
- glb-27 (Globin domain-containing protein)
- glb-8 (Globin domain-containing protein)
- nssp-66 (uncharacterized protein)
- cysl-1 (Cysteine synthase 1)
- rps-12 (Small ribosomal subunit protein eS12)
- nlp-41 (Neuropeptide-Like Protein)
- nlp-21 (Neuropeptide-Like Protein)
- nlp-11 (Neuropeptide-like peptide 11)
- arl-13 (ADP-ribosylation factor-like protein 13B)
- flp-19 (WANQVRF-amide)
- cmd-1 (Calmodulin;EF-hand domain-containing protein)
- rpl-37.1 (Ribosomal protein L37)
- unc-86 (Transcription factor unc-86)
- bug-1 (EGF-like domain-containing protein)
- T04C12.9 (CX domain-containing protein)
- F54F12.2 (DUF1980 domain-containing protein;PGG domain-containing protein)
- daf-28 (uncharacterized protein)
- gcy-36 (Soluble guanylate cyclase gcy-36)
- hrg-14 (MFS domain-containing protein)
- test-1 (Thyroglobulin type-1 domain-containing protein)
- rps-19 (Small ribosomal subunit protein eS19)
- gcy-35 (Guanylate cyclase domain-containing protein;Soluble guanylate cyclase gcy-35)
- ins-3 (putative insulin-like peptide beta-type 3)
- F58B4.2 (Cytochrome b5 heme-binding domain-containing protein)
- nssp-15 (uncharacterized protein)
- F26F12.8 (uncharacterized protein)
- pck-1 (Phosphoenolpyruvate carboxykinase)
- cng-1 (Cyclic nucleotide-binding domain-containing protein)
- shk-1 (Potassium voltage-gated channel protein shk-1)
- gcy-32 (Soluble guanylate cyclase gcy-32)
- rpl-38 (Large ribosomal subunit protein eL38)
- cah-4 (Alpha-carbonic anhydrase domain-containing protein)
- arl-3 (ADP-ribosylation factor-like protein 3)
- mapk-15 (Mitogen-activated protein kinase 15)
- plp-1 (Transcriptional activator plp-1)
- F07G11.1 (Methyltransferase FkbM domain-containing protein)
- rpl-36 (Large ribosomal subunit protein eL36)
- cab-1 (Protein cab-1)
- flp-14 (KHEYLRF-amide 4)
- glb-9 (Globin domain-containing protein;Globin-like protein 9)
- nlp-47 (Neuropeptide-Like Protein)
- rps-25 (Small ribosomal subunit protein eS25)
- nssp-37 (Neuropeptide-Like Protein)
- gcy-37 (Soluble guanylate cyclase gcy-37)
- rps-3A (Small ribosomal subunit protein eS1)
- C33B4.4 (uncharacterized protein)
- atf-4 (Transcription factor atf-4 homolog)
- gcy-34 (Soluble guanylate cyclase gcy-34)
- flp-8 (FMRF-Like Peptide)
- ZC239.5 (BTB domain-containing protein)
- flp-2 (SPREPIRF-amide)
